Organism: Homo sapiens
Source: Harmonizome dataset Pathway Commons Protein-Protein Interactions
Set type: interacting protein
Association: protein-protein associations from low-throughput or high-throughput protein-protein interaction data
Measurement: association by data aggregation

Genes (5):
TNFSF13B, TRAF1, TRAF2, TRAF3, TRAF3IP2

Set: TNFRSF13C
tumor necrosis factor receptor superfamily, member 13C. B cell-activating factor (BAFF) enhances B-cell survival in vitro and is a regulator of the peripheral B-cell population. Overexpression of Baff in mice results in mature B-cell hyperplasia and symptoms of systemic lupus erythematosus (SLE). Also, some SLE patients have increased levels of BAFF in serum. Therefore, it has been proposed that abnormally high levels of BAFF may contribute to the pathogenesis of autoimmune diseases by enhancing the survival of autoreactive B cells. The protein encoded by this gene is a receptor for BAFF and is a type III transmembrane protein containing a single extracellular cysteine-rich domain. It is thought that this receptor is the principal receptor required for BAFF-mediated mature B-cell survival. [provided by RefSeq, Jul 2008] (NCBI Entrez Gene Database, 115650)
Link: http://www.ncbi.nlm.nih.gov/gene/115650
